E2F3 (E2F transcription factor 3)
Homo sapiens, ChEA3 tissue library, liver

Content: genes co-expressed with the factor in samples of this tissue

Co-expressed genes (300):
SENP1, MCM6, CDYL, RFWD3, DNMT1, STIL, NUP205, RCC2, DNM1L, NCAPD2, DCLRE1B, GMPS, CAMSAP1, DDX21, HASPIN, MSH2, PDCL, SPECC1, RAD21, HNRNPK, KLHL18, LARP1, RCOR1, ANKRD27, FUBP1,
SART3, NUP153, OXCT1, TOPBP1, NUP188, EFTUD2, XPO1, DHX9, EIF4G2, BICD2, TEX10, PHF19, MTMR2, KPNB1, NCAPG2, DHX15, KIF24, MAPRE1, ORC1, CLSPN, E2F7, CORO1C, EXO1, LMNB1, MTA2,
DTL, NUP93, ACTR2, EIF3A, KIF23, EZH2, CNOT6, TCERG1, PRKDC, SF3B3, ETF1, FANCI, ZBTB34, PTP4A2, HNRNPA1, RP11-564D11.3, TICRR, TTF2, AHCTF1, PTBP3, CDC25A, SMCR8, MCM2, NUDT21, YBX1,
ANAPC1, HK1, CHAF1A, CCT6A, ARHGAP11A, GTF3C4, RACGAP1, SINHCAF, PSMC3IP, POP1, ZWILCH, SLC7A1, HEATR1, NOLC1, DHX8, INCENP, TSR1, RAD51AP1, CASP2, SUPT16H, FBXO45, RLIM, CDC7, SNRNP200, GPD2,
WDHD1, NPM1, VANGL1, POLA1, HNRNPF, NUCLEOLIN, SMARCA5, AP2B1, CPSF6, CCNT1, EPRS1, ZNF8-ERVK3-1, HMGXB3, CDC6, CKAP5, EEF1G, FANCB, GART, CEP128, UHRF1, NDC1, CBL, MCM4, TARS1, TATDN2P2,
RBBP4, ADCY3, PRR11, FEN1, CIP2A, NEMP1, DDIAS, STRIP2, GATAD2A, CIT, M6PR, RPSA, SHCBP1, NEDD1, SMC2, CHD8, NEIL3, NAA15, JARID2, GCN1, NCAPH, SLC71A2, AMIGO2, IGF2BP3, SERBP1,
ZBED4, ICE1, PRPF8, FOXM1, ABCF2, KHDRBS1, LDHB, HAUS6, BAZ1B, TGFBRAP1, RAD18, MTFR2, CCDC77, KIF14, SBNO1, ELF4, C4orf46, BLM, MTHFD2, FAM24B, NSD2, STIP1, SMARCC1, DPF1, ATP7A,
SET, CPAP, MCM7, ZBTB2, MCM10, QSOX2, SENP3, RP11-381E24.1, USP32P3, KIF11, NUP50, IPO7, MCM3, SLC10A3, KIF4A, CEP135, CDCA2, HROB, ABCC4, UBXN7, TOP2A, YWHAG, MTPN, KIF20B, ILF3,
NONO, WDR76, CDC45, LARS1, USP1, RNF24, ADAM17, KIF18A, UTP14A, TP53BP1, PPP1R12A, PHTF2, LIN9, MACROH2A1, BRPF1, HNRNPR, GNL3L, CHEK1, TGS1, GEMIN5, RECQL, KNTC1, CKAP2, ZC3HAV1L, SMC4,
ECT2, BUB1B, POLQ, GATA2, MKI67, PLEKHB2, CCT5, POLR3A, KIF3C, ICAM5, CHD3, POLR1A, NUP107, LRP12, CENPK, CHD4, SYNCRIP, CNOT1, TWNK, SUZ12, TPX2, NDE1, SSRP1, ANKRD33B, RRP1B,
RAD54L, CENPU, U2SURP, SKA3, DNA2, FAM78A, DYNC1H1, PLK4, BAG5, GINS4, ZFR, ANKLE2, MATR3, DBF4, PHF20, SLC7A5P1, HELLS, SMC3, WBP11, VN1R81P, PRKCI, GTSE1, TCOF1, DCAF16, RFC4,
RAD51, MLLT3, RPAP3, ZBTB26, AGTPBP1, DEK, RPL6, RRM1, PRRC2A, ARF3, R3HDM1, HMGN4, ZNF207, MASTL, KIF2C, EEF2, AREL1, ZNF530, MGAT5B, STRBP, IARS1, CENPI, ADNP2, QRICH1, MIS18BP1
